Danon disease
Drosophila melanogaster, Alliance of Genome Resources disease annotations

A lysosomal storage disease that is characterized by cardiomyopathy, skeletal myopathy and intellectual disability and has material basis in mutations in the LAMP2 gene.

Identifier: DOID:0050437
Synonyms: Antopol disease; glycogen storage cardiomyopathies; glycogen storage cardiomyopathy; glycogen storage disease IIB; Glycogen Storage Disease Limited to the Heart; glycogen storage disease type 2B
Parent terms: is a cardiomyopathy; is a X-linked dominant disease; is a glycogen storage disease; is a lysosomal storage disease; is a X-Linked Intellectual Developmental Disorders
Evidence codes: IEA electronic annotation

Associated genes (1):
- Lamp1 (Lamp1): implicated via orthology, IEA based on LAMP2 (Hsa), Lamp2 (Mmu), Lamp2 (Rno)
